Gene list: 95T1000
Species: Homo sapiens
Database: Harmonizome dataset DepMap CRISPR Gene Dependency
Description: Well-Differentiated Liposarcoma cell line (Cancer Dependency Map)
Link: https://depmap.org/portal/cell_line/ACH-001796
Set type: cell line
Association: gene-cell line associations by sensitivity of cell line to gene knockdown
Measurement: relative cell proliferation

Genes (633):
CCDC3, FAM107B, CRADD, ODAD2, SLC4A8, CDNF, SUV39H2, MLLT10, DCN, CBR3, DCLRE1C, SPAG6, OR6C1, GMEB1, NSUN6, KDM2B, PITPNM2, ABHD18, MSRB3, OOEP, TRIM40, CLN3, RLIG1, WFDC10A, RAB32,
GLIS1, RAB27A, PGR, MYL6B, RUFY2, BICC1, TAF9, LPAR1, SACK1F, CPT1C, ACSM6, OR6C3, PDLIM5, AP5S1, SNAP47, HERC4, CLEC12B, HIP1R, ARHGEF12, ACVR1B, TACR2, KLHL42, LPXN, MAPK8, CYTL1,
ATF3, SST, SAMD4A, TBX2, ASB15, PAK4, ZNF383, NHLRC4, RMDN1, TEX29, MCAM, AXL, ETAA1, STOX1, MACROD1, SFT2D3, AMMECR1L, ZC3H11D, TMEM213, MMRN2, RAB37, GLS2, TAMALIN, HSPB6, PPTC7,
WIF1, ATF7, SKIDA1, KBTBD7, NABP1, DYRK2, CCL28, SLCO1C1, ZNF646, TUBA4A, ANXA8, ZSCAN32, STRN3, CSK, ZNF331, HOXD3, POC5, ANGPTL1, IL6, TMEM144, TOMM34, ZNF573, MSS51, AFM, DYRK3,
TCEAL8, RSRP1, GAP43, POR, PRAM1, PRKAA2, BTN3A1, TULP4, CAPS, RAB15, STBD1, MVB12B, CELSR3, MTPN, TAF9B, GNB1, NT5C3B, GDF10, STOML2, COL10A1, PRM1, SOFU1, RIC8A, H1-4, LRRFIP1,
DNAJC14, CDK2AP2, KLHL33, GRM8, NEURL2, CALB2, SMOX, FGD4, SLC71A1, C1QL4, AVEN, SBNO2, HMGA2, GLIPR1, RAET1G, IZUMO1, CTSS, MPHOSPH6, KRT7, TMPRSS6, RIMKLB, ACAD11, FOXK2, OR2G3, SLC24A3,
CCDC9B, MVP, CPM, RETN, SSX7, MAPKAPK3, SPAST, TYSND1, SERPINB8, PIM1, CREB1, PEX11G, STARD5, RCN1, OR6B2, GLTPD2, PSG1, GJA4, CHD6, TSPAN7, CYB561, RFFL, RAPH1, ELAPOR1, CGNL1,
ACE2, PTPN20, COL4A4, BCL2L2, CYSLTR2, NFIC, CHST9, BMI1, KRTAP12-3, FLYWCH2, VAMP4, SOCS7, FAM53A, MASP1, SLC38A8, CD300E, IBSP, EPHA1, PCSK4, XPA, PACSIN1, WBP1L, ALDH1B1, SLC30A6, HS3ST5,
TCEAL5, TOPAZ1, LRRC41, TRIM39, KCNS1, CDC42EP2, CYSRT1, ASAP1, PCYOX1, SIRT1, MT1HL1, GNA13, ZNF260, SYNJ2, FGFR1, KRTAP20-1, ZC2HC1B, MLN, PPP1R14A, GATAD1, HLA-E, ZNF707, PIK3CD, OAZ2, EBF4,
DNAH6, TMEM26, MPP3, TMEM63A, ZNF28, TAF4, IL36G, WFDC13, SMIM11, VPS33B, PRRT4, CARD9, CARD10, EXTL3, IAPP, ARL1, SRSF4, INIP, ATXN2L, FRS2, MTFP1, DNAJC15, ARTN, DNAJC4, MKRN1,
FBXL4, ZNFX1, KLHL32, VSIG1, POTEH, MEMO1, CHRNB2, IFIT1B, ZNF540, TROAP, KAZN, DCUN1D2, REG3A, KRT34, UGT8, EEF1AKMT3, SH2D5, RTP3, SOCS3, GPR107, IER3, PTPRA, KRTDAP, FXYD2, SPATS2L,
RABGAP1, PTGFR, ANPEP, ZNF689, GJB4, UBXN1, FAAP24, EPS8L1, SORBS1, EFR3B, SLC30A1, GSDMD, NUCB1, CDC42BPG, EGLN1, CTCFL, CST6, ZNF580, BEST3, SLC16A11, MUC16, TSLIG3A, IWS1, XYLT1, CTLA4,
CUEDC2, MFGE8, APEH, NR1D1, ONECUT3, HACL2, EGR2, GALNT8, TTC7B, TGDS, TMT1A, STK38L, EZH1, DIABLO, NKX2-1, CPXM2, EXOC7, RND1, LDLRAD2, ZNF649, TTC31, EBLN1, ZNF222, CKM, CYP7A1,
XAGE2, ARHGAP9, UTP14C, KPLCE, TFAP2E, MGP, TFG, DOCK5, CCDC120, TNRC18, KCNMB1, AHNAK, HID1, SELENOK, ACOT6, OLFM4, RIPK3, CCDC126, SESN3, IFI27L1, SPNS1, CGA, HOXC9, YIF1A, C3orf52,
ELOA2, TGM1, CBLN2, PPP2R5C, KLHDC10, C16orf96, OR6C6, JUN, HS2ST1, OR10J1, BIN2, FKBP3, AKT1S1, JTB, PDE4C, OR6Y1, CCDC85C, ZNF213, SLC22A25, PDE3B, CCNB1IP1, CFP, CYTH4, PSD3, SLCO1B1,
CTSW, ARFGEF1, KLRC4, RNF14, OR2AG1, WWP1, FTL, B3GNT1, VPREB3, OR2M4, SCX, PAM, CYP27C1, ARL5B, BCL10, RYR3, SIM1, GLO1, GNG12, ABRAXAS1, CDCA2, ALS2, MARCHF9, FAM47B, RAB5B,
HKDC1, TEAD1, PIP5K1C, UBN1, ARL4D, MUS81, LVRN, CX3CL1, MMEL1, MN1, PHF20L1, SGSM2, CST5, FAM185A, PCDHGB6, LTB, RSPH3, MT1G, PAIP1, SLC25A28, CCL25, MDFI, PAN2, POC1A, OR52B6,
STXBP1, PURB, OR10A4, ATP2A1, SECISBP2, ADCK5, ZDBF2, CDC25B, NEDD4, SLC4A1, PIN1, STOX2, HAO1, OR51I2, LCE1D, BCAR3, ODAD3, VCPIP1, DYNLRB2, TMEM268, ABI3BP, VENTX, PSG11, PTHLH, SERGEF,
GPR137, ZBTB2, RASA4, MTMR3, MCOLN1, FREY1, CCDC170, LIN37, ANAPC13, MT1A, ZFP41, SULT1C2, RIPOR3, CYGB, GGN, PPP1CC, HEATR6, LSM14A, CMIP, CBLL1, AASS, IL36A, VAMP7, ARHGAP27, MED12L,
MAPK15, CALU, WDR87, ADH1A, COL7A1, GNPDA2, THAP8, WNT7A, ABHD14B, TRAPPC2L, TSPOAP1, DZANK1, ZNF623, BICRAL, SLX4, SLC4A10, PRKX, BTBD10, OR2T10, ZNF622, PTOV1, NEFH, GRIN3B, LILRA2, ESRRA,
CRACDL, TRIM33, FOXR1, FAM53B, LMBRD2, GRIA3, DAZAP1, TAS2R20, NHLH2, RTP2, NPTX1, FOXC2, NKTR, OPRM1, DEF6, RUNDC3A, GAL3ST1, ZNF850, GOLGA8N, PTPN1, MT1F, POMK, VWC2L, SGPP1, B3GAT3,
NRP2, LAPTM5, TMA7, CHD2, WFDC10B, CNOT11, TRAPPC6B, SPSB2, DKK4, LCTL, SDR39U1, NHSL3, DOK4, APH1A, CHP2, FAM161B, RBL1, CLHC1, PLEKHA5, RAPGEF6, TSNAX, ZNF536, FSCB, DHRS4, TRIM62,
FGD5, TLR5, MMD2, ACHE, ARID4B, RBPJ, INKA1, ZNF287, FANCM, C5orf63, RRAS, SLC5A11, SLC46A2, EBPL, FAM177B, ZNF577, DSCC1, APIP, ACSL4, SOX15, SPATA31A3, PXN, HARBI1, PIGG, NID2,
OMG, BMPR1A, ARHGAP44, C1GALT1, ZKSCAN5, CEP250, PDS5A, DDIT3, PCIF1, RXYLT1, OS9, UBB, TMEM121B, IFT25, PKN2, GFOD1, CD9, FAM193B, STAP1, KRT24, SPACA7, TAS2R41, TRIM65, KCNA3, SPARC,
CISD1, DNAJA4, UCHL1, FERMT3, OR5H6, HTR3B, MANBA, CD302, SOWAHA, FTMT, ZNF273, NCF2, WDR53, C3orf38, SLC67A1, NFKBIE, SMTNL2, ZNRD2, EIF4EBP1, ZNF404, ARRB2, MPP2, LRRC59, NAB2, TMUB2,
ITGB3, MINAR1, ACSM2B, CCDC15, EBF3, CNTNAP1, CA14, GSTCD
